NBN
Homo sapiens, miEAA, NPInter precursor

microRNAs (3):
hsa-mir-137, hsa-mir-150, hsa-mir-216b
